Disease: Nicotinamide adenine dinucleotide coenzyme Q reductase deficiency
Species: Homo sapiens
Database: DisGeNET, all sources
UMLS: C0342776
Class: Disease or Syndrome

Score below 0.1, mostly text-mined (51):
ACAD9, NDUFS4, NDUFA1, NDUFAF6, MT-ND3, MT-ND5, NDUFS1, NDUFV1, NDUFV2, FOXRED1, NUBPL, NDUFS2, NDUFS6, NDUFS8, SOD2, NDUFAF4, NDUFAF1, TMEM126B, ELAC2, NDUFAF2, SLC25A10, GAS1, HIF1A, MT-ND1, MT-ND6,
MT-TE, NDUFA2, NDUFA9, NDUFA10, NDUFB3, NDUFB6, NDUFB8, NDUFB9, NDUFB10, NDUFS3, NRF1, POLG, RPS6KB1, SNCA, SLC25A27, SIRT1, PDSS1, MTO1, NDUFAF3, NDUFB11, ADI1, NDUFA12, RARS2, NDUFA11, NDUFS7,
THEMIS
